neuroblast differentiation (GO:0014016)
Drosophila melanogaster, FlyEnrichr library GO Biological Process 2018

Set type: genes annotated to a Gene Ontology biological process

Genes (24):
abd-A Antp arm brat cas D dpn ems ham klu mid N nab numb osa p53 pdm2 pros qless sqz svp tll vnd wg
